Set: PMC6921227-mmc3.docx-1-Class2 UP
Species: Homo sapiens
Database: Enrichr library Rummagene signatures
Study: PMC6921227
Set type: gene sets mined from supplementary tables of open-access papers
Resource: https://rummagene.com/

Labelled up (89):
ABCC3 ACSBG1 AIM2 ANKRD13D ANXA8 ANXA8L1 AP1G2 ATF7IP2 ATOH8 BCAS1 BICDL2 BMP7 CAPN12 CARD11 CCND1 CDC42EP5 CDH23 COL7A1 COL9A2 CTSE CYP3A5 DHRS2 DLC1 DUOX1 EDARADD
EEF1A2 EPHB6 EPS8L1 ERN2 EVPL FAAH FGFR3 FOXC1 GPR15LG GPX2 HES5 HOXB5 IDUA IGF2 INKA1 ISYNA1 KIFC2 KRT15 KRT17 MECOM MROH2A MST1 MST1L MYT1 NADSYN1
NECTIN4 NFAT5 OVGP1 PADI3 PGGHG PHLDB3 PLA2G2F PLA2G4F PLXNB1 PNCK PRODH PROM2 PTK6 PYROXD2 RAPGEFL1 SEMA3F SEMA6A SF1 SLC23A3 SLC4A11 SLC6A8 SPOCD1 SSH3 ST3GAL4 ST3GAL5
SYT17 SYT8 SYTL1 TBX2 TFAP2A TMEM45B TMEM74B TMPRSS4 TNNI2 TRPV6 TTLL3 VIPR1 VSIG2 WDR72
